acute lymphoblastic leukemia (childhood)
Homo sapiens, Harmonizome dataset GAD Gene-Disease Associations

disease cluster belonging to disease group cancer (Genetic Association Database)

Set type: disease
Association: gene-disease associations curated from genetic association studies
Measurement: genetic association by data aggregation from genome-wide association and other genetic association studies

Genes (13):
ARID5B, CEBPE, DDC, IKZF1, KCNE4, KCNMB2, KRT85, OR2C3, PARD3, RYR2, ST6GALNAC3, TIGAR, ZNF230
